CYPROTERONE
Homo sapiens, Probes & Drugs

Targets (6):
- AR (androgen receptor): biochemical pActivity 7.41
- DRD1 (dopamine receptor D1): cellular pActivity 5.68
- NR3C1 (nuclear receptor subfamily 3 group C member 1): biochemical pActivity 7.92
- OPRK1 (opioid receptor kappa 1): biochemical pActivity 5.27
- PDE3A (phosphodiesterase 3A): biochemical pActivity 4.8
- PGR (progesterone receptor): biochemical pActivity 8.52
